GO0022624 proteasome accessory complex
Homo sapiens, miEAA, miRWalk GO mature

microRNAs (50):
hsa-miR-484, hsa-miR-183-5p, hsa-miR-331-3p, hsa-miR-940, hsa-miR-324-3p, hsa-miR-320a-3p, hsa-miR-760, hsa-let-7e-5p, hsa-miR-98-5p, hsa-miR-1229-3p, hsa-miR-423-3p, hsa-miR-342-5p, hsa-miR-877-5p, hsa-miR-24-3p, hsa-miR-219a-5p, hsa-miR-186-5p, hsa-miR-149-5p, hsa-miR-23b-3p, hsa-miR-222-3p, hsa-miR-132-3p, hsa-miR-200a-3p, hsa-miR-193b-3p, hsa-miR-378a-5p, hsa-miR-15a-5p, hsa-miR-361-5p,
hsa-miR-215-5p, hsa-miR-26b-5p, hsa-miR-425-5p, hsa-miR-1180-3p, hsa-miR-23a-3p, hsa-miR-423-5p, hsa-miR-346, hsa-miR-744-5p, hsa-miR-20a-5p, hsa-miR-615-3p, hsa-miR-221-3p, hsa-miR-10a-5p, hsa-miR-10b-5p, hsa-miR-324-5p, hsa-miR-93-3p, hsa-miR-16-5p, hsa-miR-142-3p, hsa-miR-769-5p, hsa-miR-92b-3p, hsa-miR-192-5p, hsa-miR-1236-3p, hsa-miR-92a-3p, hsa-miR-877-3p, hsa-miR-196a-5p, hsa-miR-93-5p
